Organism: Mus musculus
Source: MSigDB 2026.2.Mm, Mammalian Phenotype Ontology

Members (26):
Adgra2 Aspa Ccdc65 Chd8 Csk Dnaaf3 Dnaaf5 Fgfr3 Hsd17b2 Hydin Kcnq2 Kptn Lama5 Magee2 Nell1 Nf1 Nfix Pten Rsph9 Slc6a4 Smarca1 Socs7 Spag6l Taok1 Tmco1
Trim71

Gene set: MP_MEGACEPHALY
an abnormally large size of the head
Exact source: MP:0000434
